GO0002686 negative regulation of leukocyte migration
Mus musculus, miEAA, miRWalk GO mature

microRNAs (1):
- mmu-miR-425-5p
